Gene list: superficial stratum of r3BI
Species: Mus musculus (genes given as human orthologs)
Database: Harmonizome dataset Allen Brain Atlas Adult Mouse Brain Tissue Gene Expression Profiles
Set type: tissue
Association: gene-tissue associations by differential expression of gene across tissues
Measurement: gene expression by in situ hybridization

High expression (1367):
MRPL17, GLYR1, NAPB, TAS1R1, SERINC1, MFN2, PRRT4, CRTAC1, NOS2, COX4I1, TOR1AIP2, PLPP4, CLK3, PAPSS1, ARRDC5, ATP6V0A1, ILRUN, AAMP, GTPBP10, TRNP1, ELMO1, TNFSF14, RBM17, TSLIG3C, TCIRG1,
KIF5A, DHRS1, MAB21L3, FKBP11, RRP12, THY1, SPINDOC, KASH5, ZNF106, GET3, ATP5F1D, SLC16A1, NKAIN1, ITSN1, XPNPEP1, IL23A, ITGB5, PCNP, YTHDF3, KATNBL1, RTN2, MRPL45, NDUFB4, NDUFB9, SSR2,
LIPM, ZBTB25, OMA1, TEX26, ITPRIPL1, NARS1, DTYMK, SYTL4, SDR39U1, DET1, SSTR1, OPA1, CFAP36, LDLRAP1, GMPPA, FANK1, ANKRD11, TSPYL4, PTGES3, GLCCI1, DNAAF11, RARS1, FSTL1, TMCC2, PLIN4,
DNAJB8, XKR6, MPV17L2, ACRBP, MRPS5, PRICKLE3, SDC3, ZNF770, DRG1, MBTD1, ASGR2, SLC4A9, HSPA4L, TMEM80, KRT14, NAB1, SDCBP, DNAJC8, NFASC, GFRA4, STIM1, NDC1, BFAR, STX6, SNPH,
SMS, S100A14, CDK2AP1, GPR143, BEND5, STEAP3, GTPBP2, LIPH, MAP1B, CPLX4, CFAP68, ST6GALNAC4, EMILIN2, BPIFB6, EMC6, LETMD1, CBX4, LINGO4, FEZ2, TIMM10B, WDR41, CUL4A, NOX4, COPS7A, ACO2,
AARSD1, TXNL4A, USP48, MYH10, NDUFA12, OSBPL6, OR51I1, CDCP2, NEUROG1, COQ10B, MRPL12, COTL1, HLA-A, PRPF8, CNGA2, LAMA1, BRIX1, CDH23, PDHB, CRX, SYNJ1, SYNJ2, ARHGEF18, TMEM219, FAM199X,
MDK, PGLYRP2, SLC27A4, ZMAT5, SPTLC1, PICALM, DUSP19, C2orf76, GFPT2, PLIN5, ZNF296, GTF2A2, POLK, ADAMTS2, IL20RA, FGFR1, TMEM53, TRAPPC2, DNAJC24, SLC7A2, GSDME, RETSAT, NEK5, PAPLN, COPE,
NUAK1, PRAM1, ABCC12, IARS2, RGL2, C19orf81, DMAP1, GTF2F2, SLC22A12, EIF4E2, ZNF260, SEMA6D, CABP2, PPP1R9B, POLE3, KLHL24, MRPS22, ACTG2, CORO1B, GCLC, CADPS, PHF23, ECT2, TANGO2, BPGM,
RNMT, ESRRG, MIEN1, TARS1, TNRC6A, COL27A1, CFAP221, FBP1, FGF9, ACOXL, N4BP2L2, MED31, CLTA, ALOXE3, PAFAH1B1, RPS6KB1, EGLN2, ZCCHC2, ZNF35, RIOK2, GPX4, AKAP10, ZC3H11D, PFN2, SLC28A2,
RAB19, PTDSS2, NHP2, ACSL6, DBT, BACC1, AP4B1, ELOF1, MAP3K9, ZMAT2, EPPIN-WFDC6, MAP7D2, MRPL20, APOBEC3B, EZH1, VPS37A, CSNK1E, FBXL4, OR51T1, FAM76A, SLC45A1, GRIN2D, IDH2, CARHSP1, TRMT10C,
ARHGEF10L, DDT, COL12A1, TICRR, ESCO2, ERCC4, EIF2B4, BANK1, NRG4, ARRDC1, UBR7, RABEPK, SYT15, ADAT2, TPGS1, PARP14, GINS4, SLC26A11, INA, MFSD2A, GPT, TNN, TOPBP1, LSM4, AMACR,
MAPK9, PRR5, RBBP8, EIF3A, HERC2, VWA5B2, GTF2E2, SOWAHB, TMED4, INTS1, STYXL1, MAGEH1, EXOSC7, CISD2, MACROD1, HOXC10, WDR46, AGFG2, TAP1, PPEF2, PHLDA2, MAP3K4, PAK1, MPST, TMEM242,
ATXN10, EFR3A, UPF3B, GCGR, CD200R1, EXOC2, RIPPLY2, C19orf53, TRIM39, NFX1, ADH7, PIK3C2G, LECT2, WWC1, ODAM, TLE2, PPIH, PTGES3L, CAPZB, SPMIP9, BCS1L, IKBIP, CDK14, SCG3, CTHRC1,
CBR1, TXN2, SLC9A7, DUS1L, WDR76, TIGD3, TOB2, LUC7L, FAM228A, CCL22, NEFL, NTMT1, DHRS11, DEPTOR, IRX2, FBXO31, ZNF2, HMG20B, BCO1, STK11IP, SCN1B, CD302, ITPKC, ZNF750, SKP1,
HIF3A, CCDC60, HSD17B7, PSCA, PIAS2, PLXNA2, ARHGAP21, CLASP2, CDH7, NAT1, HAUS8, MUS81, TASP1, CYP4F8, MARF1, PRMT2IP, NUTF2, MANBAL, MPND, TEX55, MRPS21, ALG9, TINF2, ZNF335, MON1B,
TNNI3, LAMTOR1, PRPF19, CD74, PAFAH2, NLRP5, ARG1, TMEM50B, SCP2, FAM221A, CCL21, TRIP13, METTL14, PRELID3B, LENG1, MTRR, TPD52L3, SORCS3, B3GALT4, FGD6, ZYX, VPS37C, YEATS2, DCDC2, C3orf38,
RFC3, TOP3B, SOCS2, TMEM143, PIN1, FAM89B, FLT4, NUDT1, EGFL8, PELO, KDM4C, PEX14, HAGHL, MVB12B, GFI1B, CSNK2B, GLP1R, AHNAK, ATAD2, NMUR1, ARHGAP17, NEK8, ENOX2, ZFAND2A, VWA8,
OVCH2, SF3B2, THOP1, TPRG1L, PSMC6, CHD4, DHRS3, XIRP2, GNAT1, ADCY4, RUFY2, ARMCX2, PLA2G15, DCP2, DYNC1H1, DDRGK1, GSTM4, GPRC5B, PARVG, SLC16A3, LRFN3, SLC45A3, FAABTP, ZBTB24, BCL2L2,
MMP9, BAX, TNFRSF17, CAVIN3, MAGT1, RCBTB2, MEP1A, GGACT, MATN1, TMC7, ACER2, TAFA3, LPCAT1, ARHGAP24, LTB4R, SBNO2, LRP3, RPRD2, TMEM38B, SPTAN1, FLYWCH2, TRMT6, VARS1, SLC15A2, LRBA,
IQCF5, FAM167B, ICAM4, SPTY2D1, EDN3, CCDC121, CYP11A1, RAB8A, NAA60, KRT25, SPP1, RBMX2, CCDC66, H2AZ1, RNASE4, FZR1, PPP2R5B, HAPLN4, GLE1, STC1, TSFM, CDC42EP1, KAT2B, CYP1B1, AIF1L,
DEPP1, TUBB3, RAF1, PDZK1IP1, ABCA7, MARCHF2, SIAH3, TTC3, NEU2, NGDN, TMCC3, GLO1, UBE2F, EIF6, ACSS2, SPEF1, RORC, METAP1D, UCKL1, NUDT21, UBE2I, NRBP1, KCTD15, ADAP1, CCDC106,
CYTH1, ZNF446, NUP42, DMRT3, MS4A6A, DNAJC18, DDIT4L, HTR3B, EBP, UBE2V1, SURF2, WFDC1, RPS13, SERPINE1, DDI2, KIAA0513, MORN2, FNDC4, ADAM9, SV2B, CCDC93, ALDOA, HOXA5, TMEM161B, SNX11,
RNF24, CCRL2, CRP, FTSJ1, SHROOM1, PIK3CA, CCS, ILKAP, ZNF726, DHDH, SLC29A3, FABP3, ZNF263, CPVL, CASP14, KCNH5, ADAMTSL3, FHIP2A, TATDN1, IAPP, RTN3, TMEM184B, C1QTNF5, DCPH1, BLMH,
SLC39A4, CYB5D1, NIPSNAP3A, FASLG, SPAG1, PIK3R3, SLAMF7, MEPCE, MUC6, ETFDH, CELA1, PEX6, LAIR1, ADGRG7, CCDC22, TXNDC9, TMEM125, ETAA1, TBC1D23, SOX5, JADE1, LMO1, GPN3, MEDAG, ANXA5,
TAS2R1, NHERF2, SLC25A45, PLA2G2C, RDH14, LY6G6D, ZHX1, TUBG2, IDH3B, DCAF17, UTRN, BCKDK, WSCD1, TBC1D31, PTTG1, SERINC3, ACTN4, BCL2L10, TRIB3, CNTNAP1, CYGB, WDR19, FANCC, MZT2A, SERPINI2,
MRPS18B, RIDA, MYH3, ANKRD61, RASSF2, SNX8, TRIP4, CDC73, KYAT1, FLYWCH1, SLC7A6OS, UNG, AZGP1, CEP41, ADAT1, FARS2, SLC17A2, G3BP1, LARS2, NAPRT, STARD5, CORO1C, HAGH, TADA2A, IL17RD,
TNK1, ATG7, SLC33A1, TNK2, CPA1, AKAP14, CMC2, PAQR8, GNGT2, ZC2HC1C, TBC1D10B, CSRNP1, FBXO32, GGT1, UCMA, RASSF6, ISYNA1, FNBP4, KLF11, KLC2, ACE2, METTL21A, UPK1B, PUM3, GOLGA7B,
PSTK, MME, SFT2D2, INPP5F, MRPS35, MRPL21, NAA35, OCEL1, USP16, FASTKD4, GSDMD, TUFT1, MAP3K13, INTS9, PTPN23, RBM46, EHD1, NDUFB3, LRSAM1, GLS, HOXC8, FGF21, AMER1, NR6A1, NFATC2,
HOOK3, SMAD2, COL14A1, HAUS4, ZNF800, FAM162A, CLN6, DCBLD1, NHSL1, MB21D2, PWWP2B, USP15, RFK, RAB22A, CDKL4, PDGFB, ARMH4, UPK3B, TGFBR2, DLL1, NFU1, TGM1, ZFP36, FAM149B1, ALMS1,
NELFE, PROKR2, ZWILCH, RHOG, GYS1, RAB7B, ADORA3, FCHO2, NEU1, DGKI, PRMT6, MTHFD2, SOX15, CTIF, MAPK6, TOMM20, TSEN2, GPR137, TMEM207, P2RY10, ZNF839, CLPB, AGAP1, TMEM87B, AQR,
COX14, TEK, MGAT5, AMPH, PAK2, POLD2, SUCLG1, MAPRE3, IL2RA, ART4, FLNC, C2, HGFAC, KDF1, TOP1, CASP8, LMBR1L, NUP214, LLPH, NOTCH3, MS4A3, NDUFV3, NFAT5, HACL1, CCDC191,
BDNF, SLC38A7, ZNF511, CDC20, QPCT, AP3S1, MOSPD1, PRSS23, SH3TC2, STK25, ZC3HC1, ANKRD49, RWDD1, ASPN, ACSM3, BTN1A1, TRIM54, RNF139, NOP53, EMP3, OLFM1, EAF2, KCNC4, PINX1, TIMM50,
RUSC1, MPLKIP, NANP, PLEKHF1, CLIP4, ADAMTSL5, YIPF4, CHRM2, PUF60, ITIH4, SLC34A1, CBX3, TAF6L, CPNE1, FUCA2, INSL5, SSC4D, CREM, NXNL2, CFDP1, PIGQ, AHSG, NSUN5, TMEM60, CNN1,
SYT13, COX16, MSANTD3, ERO1A, PPFIA3, MAPK8IP2, COL9A1, SMG9, LIPE, PMS1, SMIM8, GALK1, POU2AF1, CDKAL1, AZI2, LYSMD1, PSMG2, SLC4A1, FLNB, KIAA1614, GFAP, OSBPL5, MYO1C, EIF3I, LRRC14B,
FGG, CACNG1, DERA, NAB2, KCNRG, CCN4, FCGR2A, KCNE4, FAT1, GATA6, HLTF, CRIPTO, CARNS1, TRIM68, DDX27, VPS53, KCTD2, EHMT2, DCAF8, THEM5, ARMCX1, MCM5, HHAT, EMG1, BSPRY,
KY, OR5I1, XRCC4, ANTXR2, SIPA1L2, ISG15, PPM1E, STRC, TEX264, ATP10A, CAMK2D, PTGR1, KRT39, ATP5PF, THRSP, UNC119, RNF213, ARHGAP22, BRI3BP, TBC1D2, GHITM, DENND1C, MSR1, LIAS, LDHC,
XXYLT1, ANXA11, GMDS, DPM3, BMP15, IL11RA, FASTK, TRDN, TNFRSF11B, MAPKAP1, ANGPT2, CARMIL2, HLA-DQA1, FERD3L, CXCL16, ABCG2, FPGS, MNS1, MPPE1, MARCHF1, UGT1A3, MAPK8, HOXB13, PACS2, CCR10,
CYCS, CCL19, HSD17B13, SAFB2, PRCC, CREB3L1, METTL24, BCL9L, LRRN4CL, ANLN, GPR84, SLC9A8, ENPEP, SHISA4, RETREG1, SDS, BCAN, ZNF48, EIF2S3, VCL, EXOSC2, PNPLA2, ADI1, LIMS1, SNTB2,
BET1, FBXO44, GLTP, LAP3, KCNQ1, SUN3, PLCZ1, LRAT, ART5, ATP10B, THOC2, ANAPC4, AIMP2, LEFTY1, GABRP, MRGPRX1, PFN4, MAN2A1, MTMR10, MFSD6L, FIBP, CANT1, HCK, BHLHA9, BUD13,
CFAP410, CASKIN2, SOCS5, FIS1, ATP6V0E2, MTERF1, CYP2E1, CAV1, PARP9, SERPINA6, LAS1L, POFUT4, CIDEA, ABCD4, SEPHS1, DMRT2, PPP4C, RAB13, TCF15, MAN2C1, IK, ASPNAT, NR1H2, GAS1, MIA2,
CSF2RA, PARP3, KGD4, ERICH1, PSEN2, ZFTA, VANGL2, VMA22, PGAP4, DHRS9, ARMH3, ZZEF1, PAICS, SALL4, SNIP1, STON1, ATP6V1F, L2HGDH, TMEM140, TARDBP, EIF4A2, SDC4, WDR5B, CYP3A5, GARS1,
CPXM2, CHD2, CD8B, SLC2A5, TFB1M, SLC3A1, OAS1, SLC29A4, PNPO, POLA1, LMO2, UNC5A, ACOT4, EPB41L5, TRIR, MAGEA11, DOK7, ZNF346, FOXRED2, STAMBPL1, ALDH1L2, ACADS, CHDH, SLAMF9, SPTB,
TLR6, TMC1, GTF3C1, MSH2, NAP1L2, CLDN6, TTC23L, KLHDC3, POU2AF2, YTHDF2, TRIM50, PTPN20, CCR9, ZFTRAF1, LY6E, BAMBI, FHL5, SIAH2, TPPP3, CYP1A2, ARHGEF2, PRKCI, VRK2, YIPF1, NFYC,
SYCN, CARF, ADRA2C, TIRAP, GLTPD2, GRM8, SLC25A42, MMP11, NDST4, FAM178B, DDB2, ATP2A2, METTL22, SUN5, FBXO2, ADAMTS1, MYL6B, FES, TMUB1, CD209, JCAD, SIRT5, DNAJC21, ZNF507, MOGS,
TMEM37, ARL5A, PUSL1, AKAP7, TXNRD2, ATG10, HSF2, CHIC2, PDZK1, SEC16B, APOC4, GFY, DBP, STMN4, S100A16, PCGF3, YPEL3, MSLN, GPN2, DLX5, IPO4, SLC10A3, TMEM132A, NUP133, TMPRSS3,
DPP8, ACCS, AVPI1, HSP90AB1, SI, RBM12, LGSN, SEC31B, SYTL1, SLC51A, CFAP90, GPR75, UBL7, IQSEC1, FTO, TMEM116, AKR1B10, ATP5F1C, SEMA4B, KLC4, NUDT9, CCDC110, ZCCHC7, TRIM29, KLRG1,
STAT2, HSD3B2, CSRP3, RAB39A, CSDC2, CMTM2, ORC1, ENPP6, NUBP1, GLIS1, SSH2, RNASEH2A, SYPL1, PTPN14, CDK4, BRWD3, ACTC1, CLEC4A, PLSCR1, RGP1, CDK2, NSUN2, EDA2R, HSPB8, CHCHD10,
TANC1, HYCC1, GSTA3, GNAS, VILL, POMT1, DPPA4, SMURF1, ZFYVE19, RAB2B, ISG20, COL5A2, RTBDN, RBM48, CYP24A1, ZNF595, TMEM63A, CD248, GUCA1B, HSPG2, SSRP1, TIMM10, SERPING1, SDHA, VPS37B,
CUEDC2, SETD7, APPBP2, FAM168B, EVA1A, FOXK2, UBE2T, CCNO, CCDC32, LSM2, RGS6, OR52H1, GRIN3B, TSHZ1, MAFG, CLEC4F, ELAVL3, SAMD3, SLC7A14, BPIFA2, MTF1, MIP, TLE1, ENDOD1, TCP1,
PDC, ARHGAP35, KCNJ8, ATP6V0A4, TSPAN17, AKAP3, VAX2, C11orf87, TALDO1, DDX39B, GOLT1A, OPLAH, APBA1, BAIAP2L1, GDF9, RNF182, TMEM147, IDNK, TOM1L2, EFHD1, ZGRF1, BHLHA15, WASHC5, CKAP4, EIF2AK3,
MRPL39, UBLCP1, CCNK, SGK2, BCAT2, CMTM3, C5orf46, CTSE, GNGT1, KRT71, ITIH5, PGM2, STRAP, CD226, UBE2A, LTAP1, RADIL, EIF3J, HSD17B2, PAFAH1B2, GRHPR, SNX20, RAB6B, MAP4K4, IDH3G,
NFIL3, DACH2, WWC2, REXO2, BCAT1, GPX7, TBX2, TSTD2, MPZ, GLUD1, CCDC6, GSS, IVNS1ABP, EIF3B, MAB21L2, RNF121, AKT1S1, PEX5, EFL1, RSBN1L, ALS2CL, BEST2, PCDHB16, CMKLR2, GTF3C5,
PDCD11, PLCH2, MTO1, ADORA1, RAB17, OTOA, G6PC2, MRI1, NKAIN4, TGDS, P3H4, SETBP1, LITAF, KATNIP, SLC13A3, MAPRE1, RBFOX1, GPAA1, B4GALT6, PIR, CKM, HDAC9, ABRACL, TKFC, DHCR7,
CDK16, TMBIM4, FLT3, CD81, GPX6, EMC9, VDAC3, AADAT, ARSK, SYAP1, SHC3, QPRT, TEX261, CCT8L2, SARNP, EFHD2, PACRGL, SPATA6, NXT1, HIP1, KCNH6, LARGE2, KIF12, GOLT1B, FOXR2,
FIBIN, ALG14, CNDP1, CDO1, DCXR, ANO1, NOP56, NSD2, PKIB, RPS6KA6, CPSF2, RUBCN, GJA3, RABGEF1, MMP13, VWF, RHOD

Low expression (253):
AMN1, MTCH1, PCDHGB6, SREK1, CCDC47, GEN1, CA11, SARAF, SUSD4, INS, NFYA, RPRM, ANKRD46, ZNF641, ALAS2, FSTL4, OCM, RCN1, ANKS1B, SLC1A2, PIGM, SSMEM1, GRIA1, MSRB3, RNF215,
GPRASP1, PCDHGB4, NDUFS3, TMEM11, AJAP1, GREM2, CBR4, CPNE7, LYPD1, FAF2, AWAT1, AQP5, CSDE1, TOLLIP, DLG4, HPCAL4, HPS1, BPNT1, SH3PXD2B, WDR77, ASTN1, CYLD, PEA15, CACNB1, SPEN,
GALNT14, KHDRBS2, HSPBAP1, NLN, SS18, TMEM68, FGF13, WIPF2, LILRA5, SIPA1L1, FLRT3, SLC25A26, PRDM14, DENND4C, GABRG3, SPATA25, RYBP, COQ9, DPEP2, SLC35D3, CNTRL, IL18RAP, SDHB, SEMA5A, PCDHGC4,
SRA1, GAS2L3, LMBRD2, TM2D2, GNL3L, ATXN7L1, SLC35F3, RGN, GDPD1, RAB28, HNRNPC, DAGLA, KYNU, PSME1, ACSL4, CWC22, ZMIZ1, SHANK2, TXLNB, STUM, FOXC1, PCDHGB5, ECRG4, LANCL3, EPHA6,
SSUH2, ANKRD60, ACAP3, DXO, SLITRK1, MRTFA, SNX31, COG7, L3MBTL3, FRMD4A, CDH15, MAN1A1, CCNY, FXYD7, PITX1, PEX11B, ABCC4, RLN1, NT5DC3, MARVELD1, SH2B1, CCER1, ITGAE, SLITRK3, SPHKAP,
ZBTB38, RAB3C, IFT88, CDK5RAP1, VASH1, FER1L5, NWD1, OR8D4, PIGX, PCDH17, MAN1B1, RIMS3, BPNT2, LIMD2, KMT2C, PLXDC2, ANKRD34A, ATG2B, CFAP91, SEMA3G, RTL5, TAS2R10, NECTIN2, AHCYL1, PPP1R11,
TUBGCP4, IDH3A, PTPRA, NRG3, CAND2, C12orf57, PRRG3, FXR2, RER1, MGAT2, LINGO2, ASIC2, SH2D7, PPP1R15B, SLC16A13, SHOX2, EIF4E3, FXN, SH3RF1, ZNF664, ANKRD39, CLK4, TP73, REG1B, SLC1A5,
TMEM91, GPR162, ARHGAP20, IKZF2, THRB, AREL1, PPY, ATP6V0A2, CLSTN2, PRKCQ, VANGL1, ARHGAP42, PNMA3, POU5F2, ST8SIA4, ANKS4B, ARF4, IDE, PCDHGB7, RTN1, GARNL3, DPY19L3, PALM2AKAP2, NALF1, MFSD11,
KL, ST13, ARSB, CAMK1, ZNF585A, DTWD1, AP1G1, RCAN1, LIN9, MORN4, GPA33, NAXE, FAM167A, TMUB2, DDOST, TBX4, SFXN3, GSTM2, NMUR2, GALNT15, KCTD20, SLC35F1, BRD2, OPHN1, TFRC,
MRO, RWDD2A, KLF6, VRK1, TOPORS, C6orf118, ZC4H2, DYDC2, HGS, ZCCHC18, FOXA1, UTP6, SERAC1, DLG2, VPS36, MARCHF9, DUSP6, CLPX, C12orf56, SLC9A4, HEXB, SLC15A1, FKBP5, ASAH1, TET1,
MYO1H, CPSF7, ZNF608
